Organism: Homo sapiens
Source: Gene Ontology annotations
Aspect: biological process
Evidence codes: IEA electronic annotation; ISS sequence or structural similarity

Genes annotated directly (1):
- LRRK2 (leucine rich repeat kinase 2): involved in, ISS; IEA

Further genes annotated to more specific terms (3):
HNF1B AGTR2 PAX2

GO term: regulation of kidney size
Any process that modulates the size of a kidney.
Identifier: GO:0035564
Parent terms: is a regulation of anatomical structure size; part of kidney morphogenesis
Child terms with annotated genes: regulation of pronephros size (1); regulation of metanephros size (2)
